Compound: STREPTONIGRIN
Species: Homo sapiens
Database: Probes & Drugs

Targets (28):
- ATM (ATM serine/threonine kinase): biochemical pActivity 6.15
- BLM (BLM RecQ like helicase): biochemical pActivity 5.45
- EP300 (EP300 lysine acetyltransferase): biochemical pActivity 5.86
- FBXO3 (F-box protein 3): biochemical pActivity 6.5
- FFP: biochemical pActivity 5.45
- GALK1 (galactokinase 1): biochemical pActivity 5.88
- HIF1A (hypoxia inducible factor 1 subunit alpha): biochemical pActivity 5.86
- KMT2A (lysine methyltransferase 2A): biochemical pActivity 4.9
- L3MBTL1 (L3MBTL histone methyl-lysine binding protein 1): biochemical pActivity 4.7
- LMNA (lamin A/C): biochemical pActivity 6.9
- MAPK1 (mitogen-activated protein kinase 1): biochemical pActivity 6.0
- MAPT (microtubule associated protein tau): biochemical pActivity 4.9
- MEN1 (menin 1): biochemical pActivity 4.9
- PADI1 (peptidyl arginine deiminase 1): biochemical pActivity 4.32
- PADI2 (peptidyl arginine deiminase 2): biochemical pActivity 4.58
- PADI3 (peptidyl arginine deiminase 3): biochemical pActivity 6.37
- PADI4 (peptidyl arginine deiminase 4): biochemical pActivity 5.6
- PDE4A (phosphodiesterase 4A): biochemical pActivity 5.73
- PDE4B (phosphodiesterase 4B): biochemical pActivity 5.73
- PDE4C (phosphodiesterase 4C): biochemical pActivity 5.73
- PDE4D (phosphodiesterase 4D): biochemical pActivity 5.73
- POLB (DNA polymerase beta): biochemical pActivity 5.0
- RAD54L (RAD54 like): biochemical pActivity 4.78
- RORC (RAR related orphan receptor C): biochemical pActivity 4.75
- SENP1 (SUMO specific peptidase 1): biochemical pActivity 6.28
- SENP2 (SUMO specific peptidase 2): biochemical pActivity 5.16
- SENP6 (SUMO specific peptidase 6): biochemical pActivity 5.28
- TGM2 (transglutaminase 2): biochemical pActivity 5.53; cellular pActivity 7.4
